Organism: Mus musculus
Source: Alliance of Genome Resources curated wild-type expression
Aspect: anatomical structure

Genes expressed here (3):
- Spire2 (spire type actin nucleation factor 2): (TS23, RNA in situ) PMID:21267068
- Gpx7 (glutathione peroxidase 7): (TS23, RNA in situ) PMID:21267068
- Arf4 (ARF GTPase 4): (TS23, RNA in situ) PMID:21267068

Structure: stomach fundus mesenchyme
Identifier: EMAPA:17887
Parent terms: is a stomach mesenchyme; part of stomach fundus
